microRNA set: PI Metabolism
Species: Homo sapiens
Database: miEAA, miRPathDB Reactome mature

microRNAs (18):
- hsa-miR-101-3p
- hsa-miR-103a-3p
- hsa-miR-124-5p
- hsa-miR-125b-5p
- hsa-miR-126-3p
- hsa-miR-1287-5p
- hsa-miR-15b-5p
- hsa-miR-21-5p
- hsa-miR-218-1-3p
- hsa-miR-23b-3p
- hsa-miR-26a-5p
- hsa-miR-4454
- hsa-miR-451a
- hsa-miR-4524a-5p
- hsa-miR-4524b-5p
- hsa-miR-503-5p
- hsa-miR-646
- hsa-miR-652-5p
